AMO1
Homo sapiens, Harmonizome dataset CCLE Cell Line Gene Expression Profiles

cell line derived from haematopoietic_and_lymphoid_tissue (Cancer Cell Line Encyclopedia)

Set type: cell line
Association: gene-cell line associations by differential expression of gene across cell lines
Measurement: gene expression by microarray

High expression (511):
PIH1D2, WDR35, DLAT, ITGB1BP1, TTC32, CPSF3, KHDC3L, FDXACB1, CFAP68, TMEM18, SDC1, PEX11B, ARNT, ALG9, POLR3C, LAPTM4A, LINC02145, SETDB1, PRKAG3, CERS2, BTN2A2, PRPS2, MSR1, GRM3, MCL1,
TEC, KCNS3, RNF115, UCK2, FDX1, OR5V1, KLF2, SMC6, ATP8B2, ENSA, GOLPH3L, IGKC, TLR7, PI4KB, PRUNE1, GPRC5D, GEN1, PIM2, GTPBP3, RNASEH1, PPP3R1, PAQR6, POLR3GL, CASP10, MTRR,
PYDC1, TMCO1, ACP1, NFXL1, UBE2G1, SEL1L, PIGM, TERT, IRF4, LTF, PDIA6, MARS2, PCA3, SKA1, SIK2, ACAD8, SRRM5, SDHC, MRPL44, AASDHPPT, MAN1A1, PPP2R1B, SOHLH1, HAX1, CCR10,
TXK, ARHGEF2, BMP8A, CASP8, RFX5, MDM2, CBY2, BMP8B, DERL3, STS, SUB1, PDP2, HYCC2, LIMD1, LY9, WNT10B, AGK, ERN1, DDN, FASTKD1, SMCHD1, GABRR2, B4GALT3, SLC7A1, CANX,
ELL, GLDC, PEX19, HAUS5, ARHGAP30, CPEB4, ZC2HC1B, RBM8A, CTAG2, ELL2, TARS2, CD48, METTL16, NDUFS2, FAM186B, MAT2A, ATF6, SERPINF1, DIS3L2, ANKRD34A, MANEA, CD28, SH2B2, RHEBL1, TPO,
OXCT1, GHRHR, COPE, NBAS, PIK3CG, LDLRAP1, RAF1, ANP32E, UBALD2, LOC100130872, RRM2, SLC9B2, FBH1, ADAM22, MCM10, CDC6, PTCD3, CALHM1, SPACA3, KCNA10, TFDP3, RAB36, RASA2, IL12A, IKZF3,
HSPA9, GRK6, PRCC, LZTFL1, DIXDC1, LONP1, CECR3, SENP2, SHMT2, SFXN4, HBS1L, POGK, LARP1, TIMM44, MLC1, HERPUD1, TRAV22, PCBP2, NLRP5, DDX1, FKBP11, IGHV3-23, RASA3, SCAMP3, BTG4,
SIK3, FES, PLEKHH3, PPHLN1, CRNKL1, KIF2A, SLC38A5, MEF2D, COL18A1-AS1, NUP210L, NEMP1, MTDH, OR2J3, DDX28, TUBBP5, TIFA, DARS2, CFAP46, ODAD4, TRAV25, CLK2, HROB, LOC285627, SCN4A, PSPH,
CCPG1, AMPD1, MZB1, FBXO41, CHST4, SRPRB, RIOX2, KCNA3, TADA1, PLAAT2, GPR15, TOMM70, SHISAL2A, MGAT3, PDK1, CNOT6L, LRTM3, CERS6, STT3A, CCL16, LINC01148, CTSS, HYOU1, TRIB1, IL16,
TXNDC11, PREB, HNRNPH1, MIR497HG, OR2C1, CDC25A, DCAF8, TPP2, PPARGC1A, CD4, NOL10, C5orf22, JCHAIN, UAP1, CHTOP, MRPL9, DAP3, LINC00852, LINC00494, MGC16142, LMAN1, CCND2, LHX3, NEMP2, TMEM209,
METTL13, PRKD2, UBA5, GPR63, TP53INP1, NDUFS1, AQP3, RPUSD4, NCAPD3, NXPE3, CLEC2L, HTR1B, WDR48, ACSS1, IFNAR1, LINC01553, BCS1L, SLU7, ALG5, CLEC2D, MYO15A, ZNF276, PSORS1C2, GARS1, CCT3,
FAM194C, CPSF6, PRDM1, COPS7B, D21S2088E, NLRP1, E2F2, CAMKK2, FNDC3A, DDX39A, EIPR1, PPM1M, UBE2J1, ZNF217, TOMM40L, IKZF5, SND1, SEPHS1, RBM26-AS1, KLHL6, SLAMF7, ALDH1L2, CCDC110, FMNL1, SRSF3,
RPRD2, KIAA1217, MTHFD2, DUSP5, CPEB3, IPO11, KRT77, LILRB4, PCBP1, OR8G2P, LOC100507389, ALG10, DENND6B, ME2, CHST12, SLC6A9, TSPYL5, SSR2, MIR17HG, IPO5, HOOK3, ACAT1, ZBTB32, GCDH, NRROS,
TNFRSF17, MARS1, IFNG, SFMBT2, MTREX, NLRP11, MYBL2, ADAR, LOC646762, CACNG6, SLAIN1, FAHD2A, TPM3, LOC442028, SLC43A1, C4orf46, UBE2Q1, PER2, APH1A, SEMA4A, GFM2, JTB, LRPPRC, MRPS21, VPS26B,
IGHV3-7, POLA1, RHBDD1, EIF2AK3, PMVK, ERP29, GRPEL2, ITGA4, BCL2, LINC01554, AARS1, DEDD, INO80D, SNX5, SNX18, TAF1B, FCRL5, LCT, UFC1, C20orf203, GHDC, CSN2, UNC13C, MFAP3, LOC100147773,
FASTKD2, DUSP12, LINC00304, UFM1, COX10, CEP128, MAP3K19, TMEM161B, CPB1, FAM90A1, SLC23A1, TMX1, SESN2, PRR5, PDE12, MMP21, LILRB1, MSANTD4, MYC, MMP20, PKHD1, RMND5A, CES5A, BCL2L11, PHF8,
DCC, HOMER3, JSRP1, SFPQ, ODC1, GTF3C3, SLCO1C1, SLC2A5, CYP2C19, SELPLG, EPCIP, VHL, CHST5, NHEJ1, INHBE, SLC39A14, CHD1L, NUF2, MINDY1, DNMT3B, LAX1, KRTAP4-11, SOX14, TTC31, MRPL4,
KCNV2, SSX5, SIDT1, ALDH9A1, MAGOHB, CDON, SLC1A5, MAN1C1, INSR, SP1, ASIC3, SPRYD4, CARNMT1, MAGEB1, RNF125, RAD51D, RORA, CNDP2, PMF1, OSTC, ARHGEF12, ANKDD1A, HK2, GNG7, NDUFA10,
CPXCR1, KDELR1, TTTY5, ADGRE3, SPRR2A, SLC19A1, SSR1, LINC02909, SLC9A3, ARCN1, IL17A, IL9, OR8B2, NDUFB3, JAK3, UPP2, XPNPEP3, SGK1, LOC90784, PCBP1-AS1, MCF2L2, TRIM25, RFT1, CABS1, SPCS3,
NCOA5, LINC01963, MAGEB4, DNAJB11, STX11, BEST4, PBXIP1, SLC39A3, LOC100286922, RBIS, KRTCAP2, PBOV1, PUM2, TRA2A, CLPTM1L, THYN1, CAMK1D, AOC2, AOC3, OR2F2, TBCEL, LMBRD2, MOCS3, FLAD1, SLC25A42,
SP2, NCOA3, TAF4B, HSPA13, SNHG29, IGLV4-60, ZBP1, TRAV9-2, USP7, ATXN1L, CFAP47

Low expression (153):
HINT1, CDC42SE2, RAPGEF6, LYRM7, LRRC36, FNIP1, WDR45B, STX6, RGL2, MTCH1, TOR1AIP2, UEVLD, FAM177A1, DGAT1, SERPINB6, RBFOX2, PEPD, MRFAP1, RIC8B, TAF1A, SNAP47, BCAS2, KCTD3, ODR4, C5orf24,
DPY19L4, FBXO25, ZCCHC14, HPRT1, PPME1, AHDC1, MTERF2, ZMYM1, DRP2, SLC36A4, SBF2, DNAJB4, LINC00615, TRIM33, IDH2, RAB23, TANC1, MID1IP1, DNAJA1, ZNF251, GTF2IRD1, TCEAL4, MICALL2, HIPK1, LIMA1,
CTTNBP2NL, DEK, RIBC2, ZCCHC2, ZFYVE21, LRFN3, PRLH, OCRL, MOB2, DYSF, GAS2L3, HSCB, GRHPR, SNX6, GMFB, MLYCD, ZSWIM6, AFF4, PTPN12, TSEN34, TGIF1, GPRIN1, SAYSD1, ARL10, SFTA1P,
ZNF223, KIF16B, CCHCR1, PON2, ZBED11, GTF2H4, DLG5, TOB2, LRP6, NUB1, RGS7BP, STBD1, CASTOR1, ATG12, APP, IARS2, CKAP4, RNF4, LZTS2, NANOS2, LINC00543, DHX32, PVR, PRAMEF11, ETNPPL,
SLC44A2, DYNLL1, SDCCAG8, DYNLT1, SVBP, TESK1, LOC100506571, TRMT44, ZNF697, RRAS, RFNG, CDH5, CNKSR3, LOC100507642, PTK2, CSDE1, MYO9A, YES1, DEXI, DNAJC27-AS1, ZBED8, IQSEC2, AP4B1, MT2A, RALYL,
RHCE, VPS13B, BCL9L, CSNK1D, MIR23AHG, BTBD3, WDR26, CRY1, SDCBP, SLC25A24, WDFY3, CHMP6, AADAT, TNIP2, SMAD1, C1orf122, CARD19, TCEAL1, ZNF625, CDC42BPB, SMTN, DTX3L, WDR3, LGI3, RPS6KC1,
SLC9A1, CDC42BPA, TOM1L1
